Gene set: RNA degradation
Species: Danio rerio
Database: FishEnrichr library KEGG 2019
Set type: genes taking part in a curated pathway

Genes (85):
eno4 skic3 cnot9 cnot6b lsm2 cnot1 exosc8 tob1b cnot3a eno2 c1d lsm7 btg3 lsm3 dis3 btg4 pfkma dcp1b cnot4b exosc3 zcchc7 exosc9 exosc10 lsm8 tent4a
pfkmb exosc2 parn patl2 si:dkey-79d12.5 exosc1 dcp2 pabpc1b exosc4 cnot4a pan3 pfkpb pfkpa patl1 mphosph6 pnpt1 cnot6a dhx36 edc3 dcps xrn1 lsm4 ddx61 lsm5 si:dkey-42i9.4
xrn2 hspd1 pan2 btg1 eno3 mtrex exosc5 pfkla cnot2 skic2 dis3l lsm1 edc4 cnot3b eno1b zgc:103759 hspa9 ddx6 pabpc1a lsm6 pfklb cnot7 pabpc4 dcp1a cnot8
pabpc1l exosc6 btg2 skic8 cnot6l eno1a tob1a cnot10 exosc7 tent4b
